# Stk35

Organism: Mus musculus
Source: miEAA, miRTarBase mature

microRNAs (4):
- mmu-let-7b-5p
- mmu-miR-15a-5p
- mmu-miR-19b-3p
- mmu-miR-7b-5p
